GO term: release of sequestered calcium ion into cytosol
Species: Aspergillus nidulans FGSC A4
Database: Gene Ontology annotations
Description: The process in which calcium ions sequestered in the endoplasmic reticulum, Golgi apparatus or mitochondria are released into the cytosolic compartment.
Identifier: GO:0051209
Synonyms: cytosolic release of sequestered calcium ion (Ca2+); cytosolic release of stored calcium ion (Ca2+); release of stored calcium ion (Ca2+) into cytosol
Parent terms: is a calcium ion transmembrane import into cytosol
Child terms with annotated genes: calcium export from the mitochondrion (1)
Aspect: biological process
Evidence codes: IBA biological aspect of ancestor

Genes annotated directly (1):
- ANIA_02947 (putative phosphoinositide-specific phospholipase C): involved in, IBA

Further genes annotated to more specific terms (1):
ANIA_04508
